# abnormal ion homeostasis

Organism: Mus musculus (genes given as human orthologs)
Source: Harmonizome dataset MPO Gene-Phenotype Associations
Set type: phenotype
Association: gene-phenotype associations from phenotyping studies of knockout mice
Measurement: association by various assays depending on phenotype

anomaly in the processes involved in the maintenance of an internal equilibrium of charged molecules in the fluids and tissues (Mammalian Phenotype Ontology, MP_0001765)

Genes (358):
PER2, PRKAG1, CCKBR, CASQ2, CACNB3, B9D1, STK39, SLC4A4, TRPM4, RHAG, SLC12A1, ATP12A, MPZL3, HK1, MYO7A, GNAS, PTH1R, MCF2L, PDE6B, F10, EPB42, PTGER2, PRLR, DDHD1, FBXL5,
ATP6V0A4, GSE1, CYBRD1, SPTB, JAK2, ACO1, BCS1L, ACSBG2, TMEM38B, NFE2L2, GLMP, MRAP2, CYBB, BBS4, USP24, COX19, NHERF1, CYFIP2, MAPKAPK2, EHD1, SCNN1G, MC2R, BAZ1B, SLC40A1, KEL,
C1orf198, B2M, RNASE10, TGFB1, HJV, KCNJ1, PEDS1, ANK1, PTK2B, SLC26A1, MYO10, FCER1G, DNASE2B, AGT, PPP3CA, PRDM4, TK1, JAK1, FARSA, AQP1, HPX, XDH, CAV1, HMOX1, FHL1,
SAG, ADGRB1, AKR1B1, LIN7C, CLDN2, GALNT3, STEAP3, XK, RYR1, HEPH, AP4E1, TOX3, CD200, PRNP, NACAD, KCNJ6, PRDX2, TRIM45, SLC22A1, LIX1L, WNK4, BTBD9, ANXA7, NEDD4L, SLC26A4,
AR, TFR2, POU3F3, COL4A5, ABCC4, TM9SF4, MEN1, ADAMTS1, ALAS2, SLC2A9, MAS1, FOXP3, PHEX, MGAT2, VAV3, WNK1, SLC20A2, AGTR1, ATP4A, GPRC6A, BRPF1, CASR, WWOX, ATP2B2, TF,
ABCC6, P2RY2, ATP2A2, SLC5A2, CYP11B2, BMAL1, TRIB1, DRD3, XYLB, CACNA1S, SERF1A, ATP7B, PLCE1, SLC22A8, CPEB3, DNAJC19, UROS, GIT2, PITX3, SLC39A2, SLC22A6, HAMP, SCO2, PLCL2, XPNPEP1,
NGFR, SLCO1B3, SLC25A4, BLOC1S4, CYP4A11, ZBTB20, UMOD, ABCB4, PTHLH, CATSPER1, RRM2B, GNA11, GATA1, CRH, KCNE2, CACNA1D, SCGB1A1, SLC31A1, PLCB3, PIK3C2A, GRHL3, EIF2AK1, STIM1, FXYD4, TRMT10A,
CAND2, ALDH16A1, CLN3, ADD2, TMPRSS6, GIMAP6, PLVAP, OXGR1, TRPC3, TRPM6, SYTL1, RXFP2, SLC4A11, LRP5, ACVR1B, ACE, KCNJ16, LYPD3, PHTF2, WHRN, KCNK5, SLC38A10, SPTA1, CLTRN, HSD11B2,
IL6ST, ENPP1, IL10, RPL38, SLC4A1, DMPK, PHOSPHO1, SLC12A3, RAPGEF4, ATOX1, FTH1, RHCG, ACP2, SCG5, TFRC, CBS, TMEM68, HMOX2, ELMOD1, CBX6, ORAI1, PTH, NPTN, CP, MTA1,
EXOC6, SLC24A2, SPIC, CEBPB, ARID4A, SCTR, KL, SCNN1B, BBS5, WDR37, NFKB1, FSHR, FXN, KCNJ12, SETMAR, LTF, REN, GALC, TXNDC2, ACSL4, CLDN4, SLC11A2, VAV2, EPO, TRPV5,
GCM2, SIRT2, MPV17, TRPM7, DUSP4, GPC5, PTGS2, EPB41, WTAP, SECISBP2, NPPA, FAM53B, PICALM, UPK2, BABAM2, GAR1, CUL7, AVPR2, TXNIP, HNF4A, MOCS2, ANKH, CFTR, FPGS, GHR,
PIK3CG, CYB561, DDOST, MYSM1, CCS, KLF1, ACTR6, SLC16A2, CALR, ERFE, IFT20, BSND, SGK1, KCNK1, FGF23, PCMT1, FAM117B, MTA3, CSF1, HYAL2, ARRB2, ATP7A, PTGER4, SOD2, LONRF3,
SLC34A3, BTK, ADCY6, LOC102723475, ZNF175, SLC34A2, FBXO7, CLEC2D, KCNN4, GUCA2B, KDM7A, RASD1, IREB2, MYBPC3, CLDN7, NDFIP2, MED11, HBP1, TTC7A, CALCB, CYP11A1, TRAF6, RHCE, TFAP2B, RPE65,
AP2A2, SLC26A3, SLC34A1, SMYD2, CYP24A1, PKLR, TFCP2L1, GAST, DBN1, PITPNM1, SFRP1, ITGB3, HP, PTGER1, GFAP, MYO6, VDR, CYP27B1, USH1C, STARD8, CISD2, DRD2, AGTR2, MAP3K1, CYP11B1,
HFE, NR3C2, SATB2, RNF7, CLDN16, SPP1, FAM20C, HSPA4L

Link: http://www.informatics.jax.org/searches/Phat.cgi?id=MP:0001765
